Organism: Homo sapiens
Source: Alliance of Genome Resources disease annotations
Evidence codes: IAGP association of genotype and phenotype; IEA electronic annotation

Associated genes (1):
- PMFBP1 (polyamine modulated factor 1 binding protein 1): implicated, IAGP | implicated via orthology, IEA based on Pmfbp1 (Mmu)

Disease: spermatogenic failure 31
A male failure due to acephalic spermatozoa that is characterized by oligozoospermia with a high proportion of acephalic sperm that has material basis in homozygous or compound heterozygous mutation in the PMFBP1 gene on chromosome 16q22.2.
Identifier: DOID:0111922
Synonyms: SPGF31
Parent terms: is a autosomal recessive disease; is a male infertility due to acephalic spermatozoa
